CCT6
Saccharomyces cerevisiae, Enrichr library PPI Hub Proteins

Set type: proteins that physically interact with the named protein or belong to its complex
Resource: http://amp.pharm.mssm.edu/X2K

Genes (138):
- STP1 (Stp1p)
- VID27 (Vid27p)
- RSC58 (Rsc58p)
- ERP1 (Erp1p)
- SSB1 (Hsp70 family ATPase SSB1)
- HOS2 (histone deacetylase HOS2)
- RAT1 (ssRNA exonuclease RAT1)
- ERB1 (ribosome biogenesis protein ERB1)
- KAP95 (karyopherin beta)
- BCK1 (mitogen-activated protein kinase kinase kinase BCK1)
- KRE9 (Kre9p)
- RDL2 (thiosulfate sulfurtransferase RDL2)
- ENO2 (phosphopyruvate hydratase ENO2)
- CDC20 (ubiquitin-protein transferase activating protein CDC20)
- WTM2 (transcriptional modulator)
- TIF35 (translation initiation factor eIF3 core subunit g)
- SMM1 (tRNA-dihydrouridine(20) synthase (NAD(+)))
- SOF1 (rRNA-processing protein SOF1)
- EGD1 (Egd1p)
- CCT7 (chaperonin-containing T-complex subunit CCT7)
- ACK1 (Ack1p)
- PWP1 (rRNA-processing protein PWP1)
- SIT4 (type 2A-related serine/threonine-protein phosphatase SIT4)
- CDC55 (protein phosphatase 2A regulatory subunit CDC55)
- LYS21 (homocitrate synthase LYS21)
- RRT2 (diphthamide synthase)
- SAM50 (SAM complex subunit SAM50)
- VMA4 (H(+)-transporting V1 sector ATPase subunit E)
- CCT4 (chaperonin-containing T-complex subunit CCT4)
- NSG2 (Nsg2p)
- CDC34 (SCF E2 ubiquitin-protein ligase catalytic subunit CDC34)
- PEX7 (Pex7p)
- UBA1 (E1 ubiquitin-activating protein UBA1)
- CAB3 (phosphopantothenoylcysteine decarboxylase complex subunit CAB3)
- TMA108 (Tma108p)
- FAB1 (1-phosphatidylinositol-3-phosphate 5-kinase)
- CTF18 (Ctf18p)
- ENO1 (phosphopyruvate hydratase ENO1)
- MEC3 (Mec3p)
- SET6 (Set6p)
- CDT2
- NMD4 (Nmd4p)
- VPS61 (Dubious open reading frame; unlikely to encode a functional protein, based on available experimental and comparative sequence data; not conserved in closely related Saccharomyces species; 4% of ORF overlaps the verified gene RGP1; deletion causes a vacuolar protein sorting defect)
- DIS3 (exosome catalytic subunit DIS3)
- RXT2 (Rxt2p)
- DBP8 (ATP-dependent RNA helicase DBP8)
- RNA14 (cleavage polyadenylation factor subunit RNA14)
- RAD7 (UV-damaged DNA-binding protein RAD7)
- RPN10 (proteasome regulatory particle base subunit RPN10)
- RAD28 (Rad28p)
- APE2 (metallo-aminopeptidase)
- RPL22A (60S ribosomal protein eL22 RPL22A)
- PRP46 (mRNA splicing protein PRP46)
- HCA4 (RNA-dependent ATPase HCA4)
- SAS5 (Sas5p)
- BCD1 (Bcd1p)
- SSA1 (Hsp70 family ATPase SSA1)
- GRE3 (trifunctional aldehyde reductase/xylose reductase/glucose 1-dehydrogenase (NADP(+)))
- ESF2 (RNA-binding ATPase activator ESF2)
- SSK1 (mitogen-activated protein kinase kinase kinase SSK1)
- RCO1 (Rco1p)
- PUS7 (pseudouridine synthase PUS7)
- SWP82 (Swp82p)
- HTA1 (histone H2A)
- IPP1 (inorganic diphosphatase IPP1)
- BDF2 (Bdf2p)
- UBC11 (putative E2 ubiquitin-protein ligase UBC11)
- PFS2 (cleavage polyadenylation factor subunit PFS2)
- AHA1 (Aha1p)
- PAP1 (polynucleotide adenylyltransferase PAP1)
- SPT4 (transcription elongation factor SPT4)
- RVS161 (amphiphysin-like protein RVS161)
- TUB3 (alpha-tubulin TUB3)
- CAF4 (Caf4p)
- CRM1 (exportin CRM1)
- DUS4 (tRNA dihydrouridine synthase)
- PAT1 (deadenylation-dependent mRNA-decapping factor PAT1)
- ALD5 (aldehyde dehydrogenase (NAD(P)(+)) ALD5)
- PPH3 (phosphoprotein phosphatase PP4 catalytic subunit PPH3)
- TRM7 (tRNA methyltransferase TRM7)
- CWC27 (putative peptidylprolyl isomerase CWC27)
- ELF1 (Elf1p)
- STU2 (Stu2p)
- PRP42 (mRNA splicing protein PRP42)
- ARF3 (Arf family GTPase ARF3)
- PMI40 (mannose-6-phosphate isomerase PMI40)
- MDM36 (Mdm36p)
- TAP42 (Tap42p)
- SWC7 (Swc7p)
- YTM1 (Ytm1p)
- RPL38 (60S ribosomal protein eL38 RPL38)
- DBP9 (ATP-dependent DNA/RNA helicase)
- RAP1 (DNA-binding transcription factor RAP1)
- HGH1 (Hgh1p)
- POL5 (DNA-directed DNA polymerase)
- HUB1 (ubiquitin-like protein HUB1)
- SSA2 (Hsp70 family chaperone SSA2)
- RAD57 (putative DNA-dependent ATPase RAD57)
- SAT4 (serine/threonine protein kinase SAT4)
- STE4 (G protein subunit beta)
- YHB1 (flavohemoglobin)
- TDH3 (glyceraldehyde-3-phosphate dehydrogenase (phosphorylating) TDH3)
- ATP2 (F1F0 ATP synthase subunit beta)
- CCR4 (CCR4-NOT core exoribonuclease subunit CCR4)
- ACC1 (acetyl-CoA carboxylase ACC1)
- SIS1 (type II HSP40 co-chaperone SIS1)
- UTP7 (Utp7p)
- NOC4 (ribosome biosynthesis protein NOC4)
- SRB4 (Srb4p)
- TEF1 (translation elongation factor EF-1 alpha)
- STH1 (RSC chromatin remodeling complex ATPase subunit STH1)
- FPR3 (peptidylprolyl isomerase FPR3)
- SEC2 (guanine nucleotide exchange factor SEC2)
- GDE1 (glycerophosphocholine phosphodiesterase)
- PLP2 (Plp2p)
- PDC1 (indolepyruvate decarboxylase 1)
- SEC63 (protein-transporting protein SEC63)
- VAC14 (Vac14p)
- GPP1 (glycerol-1-phosphatase GPP1)
- GSY1 (glycogen (starch) synthase GSY1)
- MAE1 (malate dehydrogenase (oxaloacetate-decarboxylating))
- UTP13 (U3 snoRNA-associated protein UTP13)
- BLM10 (proteasome activator BLM10)
- SEC27 (coatomer subunit beta')
- WTM1 (transcriptional modulator)
- RPN2 (proteasome regulatory particle base subunit RPN2)
- UBC7 (E2 ubiquitin-conjugating protein UBC7)
- RKM3 (protein-lysine N-methyltransferase)
- CDC10 (septin CDC10)
- SRO9 (Sro9p)
- CWC22 (U2-type spliceosomal complex subunit CWC22)
- HSP78 (chaperone ATPase HSP78)
- TOM70 (protein channel TOM70)
- SUP35 (translation termination factor GTPase eRF3)
- NPL3 (mRNA-binding protein NPL3)
- RPL1A (60S ribosomal protein uL1 RPL1A)
- TSC11 (TORC2 complex subunit TSC11)
- ACS2 (acetate--CoA ligase ACS2)
